Organism: Homo sapiens
Source: TISSUES (Jensen lab), knowledge channel; confidence from 1 to 5 (part 2 of 2)
Aspect: BrendaTissueOBO

Genes annotated directly: confidence 4, UniProtKB-RC, continued:
TRIM65, SLX4, UVRAG, MRPS12, NDUFV3, PIK3C2A, VPS29, CCM2, SNRPA1, NUCKS1, SPR, RBMX2, MTHFD1, ADH1B, RHBG, NECAP2, FBXL20, TOM1L2, C1QA, CDYL, PEPD, ERLIN2, MRM3, NCAM1, SDC2,
RCC1, PALMD, HEXB, WDHD1, KRT8, SARNP, HLCS, TRMT1L, S100A6, SEC14L1, UGT1A1, KLF3, RPL38, EARS2, TPM4, CPSF2, IWS1, LACTB2, SDHA, LYPLAL1, DPYS, FMN1, SDC4, AARS1, RLIG1,
YAP1, ARL8B, TARS2, SMARCA1, PGM1, RYR1, UBN1, CYP2B6, CISD1, PEMT, DNAJC8, TM4SF5, DNAJC1, OCLN, ADAM17, DVL2, RGS5, UBE2L6, ARG1, OAS2, CAP2, IFI16, PKNOX1, CTSZ, KAT2B,
RPS11, RPL23, MYO1C, NCKAP1L, PARN, BSG, SHC1, FETUB, PEX19, TMPRSS9, PSMB5, HSPB6, ZC3HC1, GTF2I, FAM162A, CDC50A, ALDH4A1, COPZ1, EIF1B, NAPSA, CCT6A, ZNF669, FGD4, RPL7, COPB2,
EIF2A, MYL12B, TPR, ANG, CTNND1, CD7, HOOK3, LEMD3, SP100, MAP3K5, NQO2, SLC30A9, NDUFA7, DUS3L, SUSD2, CBS, SCRIB, COL6A1, ASAP3, DTNBP1, GPAM, SOX5, LAMA5, HINT1, PPP2R1B,
GRPEL2, MT1A, HGD, SLPI, FEZ2, HARS2, GNAI2, MAP4, ESRP2, ACO1, SMC5, NUP93, AKAP8, APEH, SYAP1, USO1, GGA3, TBC1D23, ELFN1, BCL7A, SRA1, GRN, IBTK, CAST, GSS,
ACIN1, NR2F6, SIK2, PSMA1, MTTP, GANAB, PPP2R5A, TBC1D14, ZNF318, ZMAT2, KIAA0232, GGH, KIAA0319L, MTRR, ATP6V1E1, YTHDC1, EIF2AK3, PRXL2A, GP1BB, PLEKHA5, TBC1D22A, HSP90B1, FBXO4, CEACAM5, PPME1,
ABCC12, DHX30, FBXO38, FLRT2, AKT3, ZNF148, CDC37, TNRC18, CDK13, CYP2J2, COBLL1, AK3, RBFOX2, CCS, RIN2, CTR9, PRKAR2B, SHMT1, PLCB3, NFIB, HELZ2, BST2, TUFM, PREX1, CCBE1,
USP6NL, USP8, TNS1, ARFGEF2, ZFP36L2, FRMD6, POLE4, POU3F2, SLC46A1, B4DLE8_HUMAN, ARCN1, AVPR1A, MBL2, PRCC, CPN1, HSF1, SNRPC, STK11IP, CA2, STAM, ITGA4, GLYAT, FRK, CECR2, HAVCR1,
CXCL11, SYTL4, PSMA5, NDRG3, TCEAL4, DHX9, NUDT2, GDI1, ANAPC1, ALDH9A1, DDX52, RALGAPB, DNM2, TBXA2R, ATG13, ATP7A, CLTB, COQ5, APOA1, OGFR, TAB3, IDI1, PC, LZIC, RBM15B,
BST1, CNST, ANAPC2, SUN1, ILF2, COQ7, NR1I2, A2M, STAG2, PGRMC1, FYCO1, FCER1G, PPP6C, RINT1, TOR1B, PEX13, PID1, MTMR6, RUNX1, WDR48, RABGEF1, E2F4, ASGR1, KPNA6, S100A9,
ATAD1, BNIP2, SOS1, KLHDC7A, PLOD1, PYM1, EDAR, GPR39, ATP1A1, ATP2B4, NEK3, SPTBN1, PHF23, LRRC37B, LLGL2, PRKAR1A, GOLGA5, PSMD9, HES1, MAST3, LAMB2, CCNK, TDO2, COL3A1, CLMN,
GRAP2, HSPB1, FKBP10, IGFBP3, AAK1, MAP3K11, PTPRC, TBC1D24, AGMO, EHD4, PPP2R2A, LPA, CNN3, FABP4, RER1, HCLS1, CRTC1, SCARB1, PARK7, UGT2B7, RBM33, PFKL, TRAK2, CSF1R, AXIN1,
PDIA4, ZIC1, SRF, GOLIM4, CDC20, CHD3, RASAL2, TMEM87A, COBL, CD63, GYS1, TBX2, PARP12, GAL, SPCS2, PARP11, PTBP1, CREBZF, CLEC4M, GET3, EXOC1, MCM10, PEX5, CCDC6, ATG2B,
CYP3A5, TYR, STARD10, SORBS3, SGCB, NACA2, TMX3, DNLZ, PBRM1, TLR3, SF3B1, GNPTAB, ANXA9, METTL22, FEN1, SH2B1, ICE1, BAG1, LRRC32, UBA1, TOR1AIP1, MARCHF7, TAF6, COL12A1, TADA2B,
NECTIN1, TMT1B, SUMF2, MMUT, P2RX7, DNM1L, SQLE, RNF139, PODN, CCDC47, GSR, IGF1, BLTP1, SLC25A31, FGG, EIF5, PLA2G15, WWC1, FNDC3A, COA4, GCK, ATP2B1, SCD, ANKS4B, ACTN1,
RNH1, IGFBP1, ARHGAP18, LPXN, GSTP1, BCL11B, GPX4, MAOA, A8K9N1_HUMAN, MAP7D2, FRY, ICE2, DUSP21, PSD4, DHRS4, UMPS, ABL2, FMO4, RUVBL1, SERPINA3, GALE, FNBP1L, ATP5F1C, EMSY, ARHGEF2,
NRIP1, PPAN, TERF2, PLPBP, TM9SF3, CENPV, PTPRZ1, PNP, CEP192, LUC7L3, NKTR, SRFBP1, ATP1B2, PDLIM3, KIF19, BAG2, CLASRP, CTSC, EEPD1, IKBIP, ATXN2, H1-10, TWF1, ZBTB3, PRKAB1,
TMEM205, PPARGC1A, HNRNPA1, MLEC, BRAF, AGRN, CAPN2, RASD1, ZFP36, LMNB1, H4C2, TBC1D10A, CYP4A11, RAI14, PHACTR2, ZRANB2, MYO18A, ITGA2, RASA4, ARFGAP2, NPC2, CCNY, GREM1, ABLIM3, SUDS3,
RPS17, PTGDS, RNF40, MRPS27, RRBP1, SNX30, FGFR1OP2, EMILIN2, AFTPH, TRIP12, LARP7, ALDH3A2, DYSF, FLNB, AHNAK, EIF3J, NUP205, CDC23, SET, PCCA, COPB1, MCFD2, HPRT1, KLRC2, CRKL,
ATF7IP, SC5D, NDUFAF3, TCOF1, CHID1, ATF2, COX6A1, REXO1L1P, VRK3, SLC25A3, AMPD2, FRS2, TOM1, ZNF385B, CBFA2T3, DYRK1A, ZSCAN29, FH, EPB41L5, CDK18, BOP1, CDH13, SASH1, TCAF1, PDLIM2,
NDUFAF1, KIFAP3, NDUFS3, TCEA3, RANBP2, NADK, NEK10, NELFA, ABLIM1, HERPUD1, R3HDM2, VPS50, COX8A, UQCRB, ZNF830, MOV10, SLC38A10, YWHAH, TJP1, SAT2, HYPK, DDAH1, LYVE1, GGPS1, FAF1,
HSDL2, ATP8B1, PPP6R3, APMAP, ZNF777, PEX2, SLC71A2, LMAN2L, GNG5, MTFR1, ACAT2, GLUL, CRLF3, HGS, SSUH2, VPS13A, ARFIP2, HPX, ELOC, SELENOH, SIRPA, MAST2, RBL2, ACADVL, CMTM8,
NUP35, TMX4, WNK1, SRPK2, ATP6V1C1, LTF, PARP4, TNRC6C, SIK3, PPIG, CCDC9B, MEPCE, P4HA1, ATRN, TRIOBP, IFNAR1, BRD3, HSD17B7, SHBG, TAPT1, SNX27, MLL4_HUMAN, GFM2, MNMIP1, NUFIP2,
GPNMB, PRKACA, ACOT12, HMGN1, UGT2B17, PDXK, EXPH5, TJAP1, PON3, THNSL1, ARHGAP32, CCDC9, ANKLE2, NFATC2, GFRA2, SDE2, APRT, PDHA1, FLOT2, OSBPL6, SUCLG1, BCLAF1, TRMT10C, HSPA12B, SMARCD2,
RBM10, TOMM40, GARS1, BLOC1S3, TUT7, ITSN1, RPS6KA4, ADAMTS5, CCT5, PRKCH, PRPF39, PRF1, RBP4, NR5A2, TNFRSF14, CMTR1, CARD10, ZNF446, USP20, NOSIP, GPATCH8, TGFBI, MAPT, NUMB, ARHGAP17,
STAT1, STAB2, TGFBR2, NUDT21, GLOD4, APOA2, SAA2, AFAP1L2, F11R, MAP2K1, CHAMP1, CLPB, CHST7, OPA1, HMGA1, SQOR, MMP15, CCT4, CBX1, ANXA11, ZFYVE19, PKLR, GOLPH3, ABCB11, FOXJ2,
SMC3, ATOX1, NHERF2, EWSR1, DDX56, VPS16, PAPOLA, RPL9, HSPA14, TPBG, RNF121, CLASP2, H2AC4, BABAM1, EPS8L2, RTN1, HNRNPU, GTF3C2, CFI, CYP2A6, MYO7A, PGGHG, CHD1, MPI, UBR4,
GPX2, HAAO, TMED5, TREX1, FKBP8, EDC4, ARHGEF6, SDC1, UQCR10, AK2, COL6A2, SLC22A1, TOMM34, TRAFD1, MED20, GPN3, PHAX, COPE, NUDCD2, CYCS, RFTN1, EHD1, TOMM20, ECE1, SLC25A20,
SLC22A7, CD274, SIGLEC7, RCSD1, ANKRD54, CNBP, SNU13, DAGLB, ARL6IP5, PABPN1, EIF3F, COPS3, AIF1, IKZF1, NDUFB10, ELOB, ACAA1, HDGFL2, STXBP5, SPRYD4, SOD1, MRPL35, SPHK2, EBAG9, LTBP4,
C4A, NPTN, MYH10, CC2D1B, KHDRBS1, MYO9B, HNF1B, EBPL, FHOD1, VPS72, PHGDH, AP1S1, SLC25A5, HDAC7, CYC1, IL1RAPL2, GOLGA1, FBN2, MT2A, NCOA3, POFUT4, SLC35B4, SSR3, PITPNM1, ATP1B1,
COL1A1, SCFD1, ZC3H7B, DCAF8, PNN, STARD4, MYB, EI24, PPM1B, RBMXL1, PCK1, MAP3K7, ITGAX, ATIC, LRWD1, SUGP2, CD163, VPS26A, CTSH, BKGD, ARHGEF28, LARS1, NGEF, APOOL, NEK9,
NFATC2IP, CLPP, MAP1B, CALCOCO2, SMUG1, NCEH1, PLIN1, PACSIN3, SH3BP4, SMG1, UTP18, PAWR, CYP2R1, TP53BP1, PSMD2, CSTF3, LIMS2, ABCA2, BIRC3, LAMTOR1, PLXND1, PMM2, YARS1, NAXE, RARS1,
EMD, NFIA, MAP2K4, SUOX, FKBP15, SPRED3, KPNA3, LDHA, MIA3, KRT2, STMN1, PRPF40B, RTN4, SNX6, CENPA, LDHD, STBD1, ATP6AP1, UGDH, PSMB4, ACADSB, SGPP1, WDR26, RBM6, ZNF827,
BPNT1, UGT1A6, PARD3, TSFM, TAGLN2, ATP5F1B, HAO2, ATP5F1A, TXN2, TGOLN2, ZNF280D, WWOX, TMEM14B, DTD1, GGA1, EMC1, MPZL2, MRPS31, PZP, ANLN, CEP128, SH3BP1, RHPN2, DERL2, ARHGAP12,
MGAT4A, TRIB3, UGT1A8, PYCARD, UGT1A9, MYL1, RPL8, CXADR, TAF3, PNPO, PCK2, H4C12, CBX8, PLN, RNF130, SLTM, NCOA5, MYO6, THUMPD1, UGT1A4, NAV1, PIGK, TBXAS1, GEMIN2, PPFIA1,
PLEKHA7, SUMO1, GIMAP4, ABCB10, RELN, WDR81, DCAF6, MT1X, C8A, FNBP1, CLC, ALS2CL, CSNK1D, PGRMC2, ABCC6, BMS1, CACNA2D1, EPHB4, ZZEF1, TRIM35, PODXL, RPS8, DENND2C, XIRP1, BCHE,
SRI, SPPL3, SPP1, BCL7C, NIT1, CLYBL, SLC2A2, EIF4B, GSK3B, CYP4F2, FMO1, CES1, ANKS1A, ATXN7L3, SRRT, H6PD, SERPINA6, GXYLT1, RASIP1, SLCO1B1, NME6, SEPTIN7, NIF3L1, C4BPB, ALAS1,
CRYL1, SBDS, STRAP, DICER1, SMARCAD1, DDX27, LAS1L, TMEM106B, H3-3B, GPX1, TXNRD2, PRAP1, SLC2A13, CRIP2, MCM2, PSMC1, PPP1R1A, PROC, HNRNPUL1, IRF2, CCL16, VPS26B, TJP3, FAM20A, TOE1,
NELFE, ARL8A, KIAA1191, KHSRP, ARF6, CPSF7, NR1D1, SYNRG, COMT, SHTN1, FTCD, TOR1AIP2, E7EQL1_HUMAN, CCAR1, PPP1R15B, SZT2, HRG, CCNYL1, AMOTL1, RIC8A, PLPP5, CHST3, H4C13, GFM1, MFN1,
ALDH1L1, LGALS3BP, RNF5, CC2D1A, DIP2C, UBXN4, APPL1, EIF4ENIF1, DAO, CERT1, ST13, L1CAM, SRRM2, MTMR14, C8B, PATJ, HNRNPA2B1, ARHGAP21, HPS4, VBP1, ITGA1, CLOCK, INTS12, EIF2AK2, I3L1I5_HUMAN,
PSME2, FUS, VDAC1, SMN2, YWHAZ, NPM1, NCOA7, PTMA, ZNF740, RRP1B, ITGA5, PTPRF, FAM114A1, TPSAB1, C1S, GNAS, SIGIRR, ALMS1, FGB, CAMK2B, INHBE, ERRFI1, TFAP2C, ERCC3, HM13,
TLK2, MATR3, SEC11A, MSL3, ZNF106, CORO1A, DCD, AP1G1, CYP20A1, SKAP2, ALAS2, ITGB3, DAPK1, ITPKC, ENTR1, ARHGAP30, RNASE2, CPD, ADGRE5, PARVA, SDF4, RHAG, SMG5, CUX1, SLC10A5,
MB21D2, B7Z8C9_HUMAN, BMP2K, BPGM, HSD17B12, SERPINC1, DNAJC21, CD36, NRP1, ARHGAP5, TNKS2, KANK2, SSH3, BRD8, BAAT, BECN1, HDAC1, ACADL, AGPS, AGTR1, DCP2, EGFR, PTPRJ, CALU, MYCT1,
HSD17B10, RPS15, RPL22L1, VNN1, PBLD, RBM14-RBM4, C2CD2, SRSF10, ACAT1, PLOD2, SCYL3, SCAF8, SLC35A5, CCL15, PDHB, ACO2, POMGNT1, LSM4, PARP14, ERLIN1, CIAO2B, PIPOX, F11, PDIA6, HPN,
BAG3, APOH, CRYBG3, COLGALT1, DCAF10, REEP5, MT1H, YEATS2, UQCRC2, ARID5B, CDA, RAD9A, LBP, SBSN, MICAL3, GCFC2, GHDC, ETF1, TMT1A, PKP2, TOMM70, CCDC86, USP33, COPS7A, CSRP1,
THBS3, EMILIN1, UNC45A, CABIN1, HMGB1, ATP8B2, KLF9, NFKB1, RETREG3, TPM1, SRP54, OTC, FAM114A2, TAB2, FTL, DOCK1, RPS3, TACC2, URI1, SIAE, CTSL, FSCN1, PALS1, POU2F1, SRP19,
MGST1, LRPPRC, USP24, C1orf174, SUPT6H, ARHGDIA, KIAA1217, DUSP6, TDRKH, CERS4, MED17, UCK1, NUP133, CRYM, PIGR, ABCA6, SEPTIN1, DHRS9, SLC7A5, KANSL2, HSPA8, CORO1B, H4C15, POLR2C, ACTR2,
TTYH3, CORO1C, HKDC1, SLC25A21, RAB7A, ETFB, SRP14, RCN1, BICD2, UBE2E2, ATP5PD, DNAJC5, KMT2E, BCCIP, SNX9, CTNNB1, PNCK, EAPP, H4C14, KMT2D, PITPNM2, ZNF609, SEPTIN6, PITHD1, VDAC2,
GGCT, RPA1, CD248, SRPX, SMN1, SPECC1L, PPCS, NDUFS6, ANP32A, CPOX, NOS1AP, MST1, SEC16B, AMFR, PTPA, BAD, ATP2B2, CRHBP, DENND4A, DDX51, ITGB5, GOLGA8A, AP3D1, ARL3, CAVIN2,
ASB9, COPS8, DDX47, HNRNPR, PARG, PPP2CA, TXNDC15, TBC1D1, DOCK7, MSR1, FHL3, RACK1, VAMP4, NAT1, FOLH1, LETM1, TAX1BP1, ZBTB48, STX18, CPNE3, SEC16A, SLC17A1, RPS6KC1, H4C4, F5H8K0_HUMAN,
ELANE, ABCC3, SELENOP, BNIP3, ALDH6A1, CD74, HSPA5, ADNP, RAD23B, ALDH5A1, LIME1, ANO1, ZBTB20, CAND1, SUGP1, PROS1, NT5E, GYS2, CHMP5, GNE, RBP5, RPL24, PPM1G, POGZ, GALK1,
ADSS2, COPS4, IAH1, TKFC, CEP131, DYNC2H1, METAP1, TSPAN8, TCF7, NEMF, NTN1, FNIP1, CDC42EP3, PRELP, APOL1, ZSWIM8, CHCHD4, LIPT1, FADS1, DOCK11, PROX1, CHMP4B, TNS3, DST, ATP6V1A,
SERPINF2, BCAP31, NEO1, MYH11, REXO4, NDUFA9, TM4SF4, RCN2, COL4A2, CD99, SNX15, SAMD4B, FAM20C, ARFGEF1, RIPOR1, FRYL, CTBS, ARMC6, CGNL1, CMPK1, CFL1, PLXNA2, RBM39, CTDP1, ATN1,
CASK, NDUFA5, ALKBH7, GORASP1, HSD17B2, ABHD10, LCP1, GCDH, IFI30, ZC3HAV1, AASS, PALM2AKAP2, NES, NCBP3, NUP210, PEX5L, OFD1, AFDN, MIB2, PLIN2, PLEKHA4, CLDN10, SCARF2, SNX17, OIT3,
APOE, NDUFA10, TCF25, ZFC3H1, RAB3IL1, MGAT1, HIBADH, SERPINH1, CLDN14, NMNAT1, ICAM3, ATP6V0A1, MYL6, LARP1B, BCAS4, EPN2, SENP7, COX17, MYORG, PNPLA7, PTCD3, TIMMDC1, TRIM11, KCMF1, CA3,
ZMYM3, MAN2B1, MRTFA, TPD52L1, GLCE, SLC35B3, RGN, PPP1R3B, RNF19A, HERC1, GLS2, CYP2C19, KRT7, CENPB, ALYREF, DDI2, SAXO6, IGSF8, PRDX4, CYP1A1, SYNCRIP, EPB41L1, PIGT, RABL3, REPS1,
NRDC, LUM, EIF2B5, RNF11, NHERF1, ISOC2, KLHL22, FAM171A1, MMRN1, RXRA, ITSN2, MSRB2, BBOX1, OSBPL5, NAAA, PPP1R3G, NR1I3, IRF2BPL, FUBP3, RNF122, THBS1, LMNB2, SPP2, ENTREP3, H4C11,
PLBD1, SLC35D4, AGXT, SENP6, FDFT1, WBP4, NUCLEOLIN, FLG2, ABCC11, CNP, DPP3, JPH2, ITFG1, DZIP3, AHCTF1, ROCK1, AP2A2, DYNLL2, ARVCF, LATS1, TMED1, WDR59, C11orf52, ABI1, THOC2,
PLCB2, ERGIC1, EPB41L3, ADD1, CAMLG, SHROOM1, BCKDK, LSP1, HGSNAT, MAP1A, PPP1R12C, AKAP12, NLN, AIFM1, PGLYRP2, TOP1, OTUD5, GRIPAP1, PLIN3, APEX1, GMPR2, RPN1, NOP58, MCCC2, SSH2,
RAB17, NDUFV1, NSRP1, CPS1, PDE3B, ZEB2, NAPRT, ZC3H4, SCAF4, HECTD4, PDZRN4, ELOVL5, MCC, GRHPR, MARCHF4, HGFAC, RAB8A, P3H1, PRPF40A, CPSF3, SSBP3, WDR74, PANK2, SERPINA10, KRT1,
FKBP5, SNRPF, ECI1, LMAN1, MPDZ, FURIN, CARD19, SF3B2, REG3A, PPFIBP2, DGKZ, EMP1, SLC44A2, CEBPZ, UTRN, VPS52, EIF3G, AGAP1, CCL20, AAAS, SNW1, ADGRL2, CAVIN1, GART, EML3,
TPCN1, CDC5L, CYP7B1, PPP6R1, PRRG4, NT5C3B, MOGS, PYGO2, PRR5, WWTR1, TST, ASB15, MAP3K8, RAP1GAP, PRKAR1B, PSG11, APOC3, MAP3K2, SLC25A22, LDLR, CYP2A7, MACROH2A1, TYRP1, GLE1, IK,
TMEM62, BOLA3, PCCB, H4C8, MDP1, LPP, H4C1, ALPL, SIRT3, GNPNAT1, TTC7A, STAMBP, GYPA, DEPTOR, LRRC41, ATM, SAFB2, FIP1L1, ECHDC2, CIAPIN1, NUP50, SLC38A4, DHCR7, SERPINA7, ING3,
PCGF6, TRAP1, ARL4A, TSC22D4, CMC4, HMOX2, COX4I1, NIPBL, TSC2, CFHR3, INSR, ADAM10, NAA10, DNAJC9, SP3, ANXA13, MAPK1, SMG8, PRKACB, JMJD1C, MICALL1, LAGE3, MICALL2, PRKAG2, CNPY3,
GCM1, SSRP1, SYNM, ARNT, DHCR24, TNIK, SRXN1, TNRC6B, NCOR2, EDF1, EFNB3, GGT1, DMTN, CYP4F12, FAM120A, AMACR, EIF3E, ANPEP, LRRFIP2, TSC22D2, ARSD, VARS1, MVP, SLC22A11, PXN,
PQBP1, USP32, ATPAF2, CDC42EP1, ENPP1, HSP90AB1, SNX16, TRIM2, ZNF281, PPP1R13B, CRAT, HIPK2, TGIF1, ITIH2, GTF2F1, AMT, ADM, SART1, SH3GL1, CIRBP, KLC4, CYP39A1, USF2, UBR5, CHD4,
CDO1, HNRNPDL, SLC35D1, EFEMP1, ARSB, IGFALS, GCLC, KAT7, ZNF385A, AKAP13, SAMHD1, DSC2, RNF167, GMEB2, RPL29, CD276, RASA3, HPS5, GMIP, ENTPD5, SOX6, BNIP3L, GNB1, CSNK1E, KDM1A,
SNTB1, SMAD4, NEXN, SIGLEC10, ACACA, UPB1, ERBB2, MELTF, DCAF7, BYSL, SETD1A, UBA7, TGFB1I1, BCKDHA, SPAG9, KIDINS220, ZDHHC5, ATP11C, CCAR2, SGCE, LHPP, SLC26A1, PON1, LCN2, ACAD11,
HACD2, PRSS36, RGS10, SDCBP, RBM15, GSDMD, RPL19, DOCK9, DHX34, ECD, SCRN2, RPP14, ELAC2, GSN, FAM234B, UBIAD1, VIPR1, ADH4, FYTTD1, STAT2, PNLIPRP1, UAP1, NNMT, MCCC1, NUP85,
ARPC2, ACSL1, BCL2L2, CHD8, ABCA1, DENND2B, NENF, FASN, KYNU, SCAMP2, TRIM33, PHLDB1, USP14, SUCLG2, RPS6KA1, CLIC4, ZBTB1, FOXP4, COL18A1, CLPTM1, LGMN, DCPS, TPM2, STRN3, NEURL1B,
CAVIN3, MAN2B2, PLPP3, PHYHD1, EHBP1L1, ATP5MC2, SNRPE, E9PJC4_HUMAN, MAP7, PIM3, CDK14, KLF6, GATD3, ENO2, SLC25A1, S100A8, DGCR8, NSDHL, KLC1, COMTD1, USP47, ARAF, TMEM176B, DENND1A, CETP,
HACD3, USP5, SRSF6, RAB11FIP5, DYNLRB1, DNAJA2, HTATSF1, DHRS2, PINX1, SPEN, PACS1, MARS1, COIL, RHOT1, MTFP1, MTFR1L, CCPG1, RANBP10, ACTN4, SH3BGRL3, CAAP1, XRCC6, BRPF1, FGL2, ENSA,
ADH6, PPIP5K1, MRGBP, PHF14, DBR1, HGF, DYNLL1, ATF7, BID, RAPGEF1, DEFA1B, SUPT5H, NUSAP1, ARHGAP1, NOL8, PDCD5, LIMCH1, CYP8B1, NF1, FES, ZNF468, MCEE, H3BQ75_HUMAN, CASKIN2, HSD17B4,
NSFL1C, MGST2, STIM2, DNPH1, B4DQ47_HUMAN, RDX, PLIN4, QPRT, MCAT, HK3, PRKG2, SIRT1, TNPO3, TACC1, ZFP91, ATG16L2, MEN1, P2RX4, COPG1, SF3A3, RPL37, SCPEP1, TXLNG, VAPB, PLEKHG3,
ARFIP1, CMYA5, KLKB1, MIMS2, ERGIC3, IQSEC1, PPIP5K2, EHMT1, PSME1, CHMP1A, SAA1, AOX1, SLC27A2, AIMP1, ERO1A, IFIH1, SIRT5, EIF3D, PSMD4, NARS1, TMCC1, ZC3H7A, ACSM3, QSOX2, BZW1,
ANXA5, DARS2, ZBTB2, ZNF462, MAN2A1, FLRT3, ZDHHC20, PXDN, UBQLN4, PTEN, OS9, RBM27, CZIB, RBM12B, MIF, ARHGEF1, ATP7B, ARHGAP27, CDHR2, NMT2, CALD1, POMT1, PLA2G4C, AOC3, EBNA1BP2,
KLC2, ABCA8, GJB1, RMDN2, GIMAP5, ARHGEF11, TPI1, ASS1, EXOC4, LRRC47, PLPP6, CTIF, ZNF687, NCOR1, TNFAIP3, CYP3A43, TTPAL, PTPN2, CEP43, BIN2, ECI2, SRSF1, ATP11B, SLC27A3, REEP1,
MAGI1, LARP4B, KANSL1, PTPN12, FCGRT, CDKN2AIP, ODR4, GLG1, DYNC1I2, PRKCD, RMDN3, CYP4A22, ACBD3, MPG, HDAC5, TCF12, COMP, HMGB2, MAPK14, MNAT1, DHRS3, KRI1, IGSF1, EVL, PYURF,
ABCG8, PRKCZ, DAAM1, SAR1B, MPND, PPHLN1, SCNM1, SQSTM1, PTP4A1, MRE11, SCAF1, FMO5, SDHD, CHTOP, DENND5B, PRKCSH, SLAIN2, TUBA1C, GLRX3, TMEM192, AQR, CERS2, CALM3, XPO7, DHRS1,
DSG2, PTGR2, KDM1B, SERPING1, CERS6, METTL3, SETDB1, PHF1, MED12, CFB, PAK2, AP2M1, RDH11, HNF4G, DIAPH1, PI4K2B, ZNF362, CHGB, AZGP1, ATAD2, EPHX1, UBE2I, SEPTIN8, HSD17B11, GCGR,
TMEM119, PTPRS, HABP4, CLEC1B, DGKG, ZNF567, SLC28A1, TAF7, PPIE, PARP15, EFTUD2, PIK3C2G, AADAC, TRAPPC10, MIGA1, PRPF8, ACKR2, PSEN2, PHKB, GPN1, PGLS, PSG6, MASP2, ARHGAP35, PARS2,
EPS15, DEK, PALM3, DDX21, PHF3, CSTB, ADH1A, CHP1, IDH1, CCL14, TMC8, RNF113A, TMEM63B, CA1, MRI1, AKAP1, PLSCR1, FAS, HAX1, DCP1B, ASCC2, PSMD10, KIF12, FOXRED1, HEBP1,
NAIF1, NMRK1, MTDH, LPAR1, PGD, HECTD1, CUL4A, FLII, SH3PXD2A, SEC14L4, PCDH12, C2CD5, TIMM8A, NPEPPS, ADI1, EVI5, PRKCI, JPT1, WRAP53, LSS, EML2, KTN1, ENG, FCHO2, KHDC4,
ABCC2, APLF, REEP6, ZNF407, PRKCA, QARS, SKIC3, LUZP1, OMA1, KIF1C, PHB2, PRKAA1, CMC1, LTBP3, UGT2B4, SDAD1, CSMD3, MGST3, MTA2, TBC1D9B, C3, ROCK2, PRPF6, DPF2, CFHR4,
INTS1, COL5A3, RPL4, RSL1D1, WDR24, ERP29, CMA1, MKRN2, ALDH1A1, CD151, SLC29A2, BTF3, PROZ, EIF2B1, NFIX, TBL1XR1, STUB1, RXRB, SLC7A2, DDOST, SENP1, PGM3, ZNF623, FOXA1, DENND4C,
CDK5RAP3, TAF10, RAD23A, TCEAL8, CXCL6, PEX14, EML4, ANKRD49, PRDX5, PHLDB2, ERMP1, NDUFB5, EPB41, C1QBP, HDAC2, NAP1L4, ARFGAP1, DIDO1, SNTA1, FMOD, TSC1, RPS4X, LRP1, ASAH1, SRSF2,
VTN, NFAT5, AMBP, CLEC4G, FGFR1, ATP5F1D, IGFBP2, RMND1, ENO3, RAPH1, DBNL, MAP4K2, NAGA, MEA1, PXMP4, ISCA2, MED8, CNOT8, MAP2, HADHA, FOXK2, H4C6, CAPN1, MCOLN1, TP53INP2,
GAPDH, GZMA, SEPTIN2, FBP1, APBB1IP, DLD, BCL2A1, CTAGE1, ORM2, RPA3, VWF, MSN, M6PR, ACTR1A, ARHGAP29, SLC4A1, ETFDH, RNF10, EPN1, ACOX3, GC, RAB11FIP1, STX10, PCDH1, H4C9,
EP300, EIF3B, CTSA, WASF2, SMARCA5, ANP32E, HOOK2, TRIM25, ITGA7, OSBPL8, PDCD4, ARHGEF40, SPAG1, HP, TKT, BOD1L1, SLC10A1, TEK, CYP2C9, B4DMQ9_HUMAN, PSIP1, DHODH, CYP1A2, ORC3, NAPA,
ITGA9, CHCHD6, SLC25A46, CYBC1, TAGLN, TMX2, MFAP5, GK, TF, PHC3, GOPC, COPS2, RALBP1, ANGPTL3, GPR15, SRSF5, TESPA1, PPP1R14A, FMR1, STARD5, CMTM3, RNF20, SH3D19, CHMP1B, VAC14,
DDRGK1, GSTA1, ATMIN, BCOR, CEACAM6, TASOR, PTGR1, RARB, GRB14, ZNF326, METTL8, AK5, PSMC5, YRDC, ATF1, HBP1, NEK1, TIMM13, BRF1, GNMT, ITGB1, TCF7L2, IRAK2, GGCX, LACTB,
CS, RANBP3, CCT7, MLF2, VIL1, MRPS9, CASC3, AJUBA, COX5B, CKAP5, MIER1, CDC42, VPS35, CDC42BPA, IPO7, ZNF185, PHF20L1, TM9SF1, OLFML1, RFX7, PLGLB2, ALG9, IL1RAP, KIF4A, IGF2R,
F12, NSUN2, LILRB4, RAD50, SLC2A9, EIF5B, LTBP1, PSMC2, PRPF38A, SRPRB, HBD, U2SURP, UQCRC1, NDUFA8, LARP1, TMED9, SLC6A13, ITPR1, SLC4A4, MBD2, RERE, AGTR2, ACSL5, VAT1, RPS20,
CDC37L1, GOLM2, IKBKG, PNPLA2, SVIL, IRAG2, RNPC3, CTSS, ITPKB, MACO1, LAT, BMPR2, GLS, LRCH4, FBXO9, RTCB, SPECC1, F13B, NAB2, SON, PLIN5, RAB11A, NASP, UNK, SORBS1,
CAMKK2, NUCB2, TPPP, KLB, MPC1, TXNL4A, ALS2, HNRNPK, SIRT6, AEBP1, HUS1B, CYP2C18, CBFA2T2, HSPD1, CAPRIN1, DNAH10, SNRNP200, DCXR, AAMP, AHCY, RETREG2, AR, CXCL12, BNIP1, TBKBP1,
HMGCS1, MTIF2, FAT1, DHX29, NAB1, PKN2, ADAR, TNFSF14, GPI, MPHOSPH10, IDS, CPT2, MESD, GTF2H2C, MYLK, TMEM230

Term: liver
1: A large very vascular glandular organ of vertebrates that secretes bile and causes important changes in many of the substances contained in the blood (as by converting sugars into glycogen which it stores up until required and by forming urea). 2: Any of various large compound glands associated with the digestive tract of invertebrate animals and probably concerned with the secretion of digestive enzymes.
Identifier: BTO:0000759
Parent terms: is a digestive gland; is a viscus
Child terms with annotated genes: hepatocyte (4); nonparenchymal liver cell (1)
